Kogia breviceps: curated Gene Ontology annotations
Source: UniProt-GOA
Evidence codes: ISS sequence or structural similarity

NADH dehydrogenase (ubiquinone) activity (molecular function, GO:0008137)
- MT-ND4L (NADH-ubiquinone oxidoreductase chain 4L): enables, ISS

nitrite reductase activity (molecular function, GO:0098809)
- MB (Myoglobin): enables, ISS

oxygen carrier activity (molecular function, GO:0005344)
- MB: enables, ISS

peroxidase activity (molecular function, GO:0004601)
- MB: enables, ISS

removal of superoxide radicals (biological process, GO:0019430)
- MB: involved in, ISS

mitochondrial inner membrane (cellular component, GO:0005743)
- MT-ND4L: located in, ISS
- MT-CYB (Cytochrome b): located in, ISS

respiratory chain complex I (cellular component, GO:0045271)
- MT-ND4L: part of, ISS

sarcoplasm (cellular component, GO:0016528)
- MB: located in, ISS
